Sjogren Syndrome
Homo sapiens, miEAA, HMDD precursor

microRNAs (15):
hsa-mir-150 hsa-mir-342 hsa-mir-224 hsa-mir-335 hsa-mir-223 hsa-mir-146a hsa-mir-181a-2 hsa-mir-126 hsa-mir-21 hsa-mir-326 hsa-mir-155 hsa-mir-148a hsa-mir-299 hsa-mir-146b hsa-mir-152
